mmu-miR-7650-3p
Mus musculus, DIANA-TarBase v9

Targets supported by HITS-CLIP (5):
Hras, Cenpc1, Ehbp1l1, Alkbh5, Nfe2l1
